BLOC-2 complex binding
Canis lupus familiaris, Gene Ontology annotations

Binding to a BLOC-2 complex, a protein complex required for the biogenesis of specialized organelles of the endosomal-lysosomal system, such as melanosomes and platelet dense granules.

Identifier: GO:0036461
Parent terms: is a protein-containing complex binding
Aspect: molecular function
Evidence codes: IEA electronic annotation

Genes annotated directly (1):
- RAB32 (RAB32, member RAS oncogene family): enables, IEA
